Kinase Binding (GO:0019900)
Homo sapiens, Enrichr library GO Molecular Function 2026

Set type: genes annotated to a Gene Ontology molecular function
Resource: http://www.geneontology.org/

Genes (467):
RB1 RNF138 MAP2K3 TRAP1 SP100 CDK5R2 RB1CC1 LLGL1 PAX6 PRDX3 SPDYE10 WWC1 SGO1 GPRC5B PARP6 AKT1 SACK1D MYH6 PTPN5 ATG101 KIF13B DAXX STING1 IKBKB SPDYE17
TRAF2 PPP1R15A EPHA1 YWHAZ MYOM2 DUSP3 TRIB3 OXSR1 SFN PARN SIK1 SPG11 ACTBL2 UFL1 ERCC6L2 TNIP2 BLNK PAK2 PRKAB1 TSKS STUB1 SPDYE2B LRBA TCL1B CD226
UNC5C PER1 RHOC FLNA LCK LRRC7 TIAM1 POTEE TTC28 BARD1 CDC42 CACUL1 LAPTM4B DLG2 MAP2K6 FBXO5 ANKRA2 SPDYE4 POTEI FZD5 CAV2 CIT CCNA2 DLG1 DNAJC3
CDK5R1 PFKFB2 FERMT2 PTPN2 SUFU CAB39 MIDN EMP2 TBL2 POTEF RGCC TTI1 BAG5 MAPK8IP2 TFRC SACK1F DOK7 SPDYE12 RELB PGAM1 ACTG1 KIF14 DGKH UTRN CIRSR
CEP152 EGFR MAP3K1 CKS1B PPP1R12A ATF4 CALM2 RICTOR TRIM6 DCX DGKD TBC1D14 SCRIB POLA1 DNM1 NBEA PLG CAMK2N2 SASH1 FCRL3 HSP90AB1 PRKAB2 LRRC14 TRPV4 TRIB1
PARP16 PARP8 PTPN6 CDKN2C ILK LAX1 CEP68 DELE1 MAP3K2 IRAK4 ESR1 CD4 RPTOR SYN1 PTK2 SPRED1 ACSL3 RND3 SQSTM1 TPCN2 RAD23A HNRNPA0 DVL1 PDGFRB JAK2
PRKAG1 NR3C1 PTPN22 WAS ZC3HC1 ELAVL1 RHOV KCNA5 FRMD5 PRKRIP1 ADD2 PRKACA BAD PKD1 SPDYA CTBP2 PTPN23 CASP9 STX1B PFKM KAT2B SLC12A2 TTN TOM1L2 NPM1
ADIPOR1 KIF20A GSN BCAR1 FOXO3 MSN RHOBTB2 SMCR8 SCN5A LATS1 RHOBTB1 RBBP6 JTB TPX2 IRAK1 CADPS DLG3 TPRKB ERRFI1 PTN SPDYE21 WARS1 CHIA CDC25C NEK9
EXOC2 RPS3 POTEJ MAPT RFFL AURKB TRIP6 EEF1A2 HDAC7 RAC1 SKAP1 CDK5RAP2 HIF1A GCSAM KIZ SV2A IQGAP1 PTPRJ SPDYE16 SPDYE15 TOLLIP ARHGEF7 RPS6 HTT CIMAP3
PRKAG2 CNOT9 CEP43 CDKN1A CDC25A TELO2 RHOG CCNK TNS2 EEF2 WDCP SPRY2 SACK1G IL15RA PRAM1 CAV1 STK11IP PPP1CB LAT SPRED3 HSPB1 PIH1D1 BCAR3 PTPN11 IRAK3
SPDYC EIF4ENIF1 CCND3 POLR2A WWC3 PPP1CC STRADA DLG4 NOD2 MAP2K7 XBP1 SPDYE8 MYCN CDKN2A AGAP2 PTPRC HSF1 NEFH SPDYE13 VRK2 CCNB1 MAP3K13 IRGM LIMS1 CHP1
ACTL8 TRADD SPDYE1 SPDYE6 FBXW5 CDK5RAP3 WWC2 SPDYE11 INKA1 RND2 STAT3 VDAC1 PPP2R5A CHEK2 RHOA TRIM5 PRKAG3 SPDYE3 SKI ARHGAP33 ABI2 UBQLN1 WDR45 GADD45A MAVS
DNAJA3 FAS CDKN1B IRF5 ITGB1 GSKIP CDC37 SACK1C FIRRM TICAM1 BCL2L14 TRIM49 GSK3B CLTC NR4A3 ITGB2 BECN1 PFKL CARD16 GOLGA2 MOB1B TRIM22 DGKQ SPDYE18 HCLS1
ACTB SMAD1 AXIN2 CD160 SACK1B DCTN2 CAMK2N1 RAB11FIP2 ATF5 CDKN2B PLK1 TNNI3 RHOQ RND1 CCND1 AP2A2 RAC2 INKA2 SRCIN1 MAP3K12 CDKN2D SACK1E IFNAR2 STRN3 CPAP
CD3E TP73 BICD1 PINK1 SNAP91 CASP1 RHOF SPDYE9 DAB2IP RELA CALM1 GRB7 PARK7 MTCP1 PRKCD CCNT2 CALM3 FAF1 PARP1 MACROH2A1 CYLD ATG13 ADCY6 PTPRK TUBA4A
TCF7L2 IBTK SACK1A FBXO7 PLCG2 RAC3 CDK5RAP1 RHOJ SPDYE5 RACGAP1 SNAI1 CD24 CDC25B SPRED2 PRC1 RHOH PIP5K1A ZFP36 CEACAM1 DBF4B SPDYE14 PRKN PTPN1 SIT1 MAPKAP1
AXIN1 NEK6 AURKA CEBPA TCL1A ANK2 PLCG1 CRK GNAT1 BCL2L1 TRIP4 RAD9A SMIM26 PDE8A ADRA2A TOM1L1 SMAD3 TEX14 PDCD10 GRB2 FGR KIF11 ACVRL1 AP2A1 NSF
MVP ATF2 RPS7 VRK1 IL31RA ZFYVE26 ZBTB4 SOCS1 CNKSR2 PEBP1 RCC2 BORA APC PTPRR TAX1BP1 EEF1A1 CSPG4 CKS2 BTG1 GDF3 QARS1 SPDYE2 AP1B1 GATA6 ACTA2
SACK1H USP37 SIKE1 MAML1 WNK1 LIME1 FOXM1 CCND2 CTNNB1 RHOU STX1A CNTLN DCTN1 MAPK4 STAP1 USF1 MYOM1
